# hypoxanthine salvage

Organism: Rattus norvegicus
Source: Gene Ontology annotations
Aspect: biological process
Evidence codes: IBA biological aspect of ancestor; ISO sequence orthology; ISS sequence or structural similarity

Any process that generates hypoxanthine, 6-hydroxy purine, from derivatives of it without de novo synthesis.

Genes annotated directly (2):
- Ada (adenosine deaminase): involved in, IBA
- Hprt1 (hypoxanthine phosphoribosyltransferase 1): involved in, ISS; ISO

Identifier: GO:0043103
Parent terms: is a purine nucleobase salvage; is a hypoxanthine biosynthetic process
